# 7SL

Organism: Homo sapiens
Source: miEAA, NPInter mature

microRNAs (14):
hsa-miR-490-3p, hsa-miR-3666, hsa-miR-106a-3p, hsa-miR-130b-3p, hsa-miR-301b-3p, hsa-miR-130a-3p, hsa-miR-4295, hsa-miR-301a-3p, hsa-miR-4430, hsa-miR-27b-3p, hsa-miR-939-3p, hsa-miR-3135a, hsa-miR-454-3p, hsa-miR-766-3p
